G protein-coupled receptor kinase 5 (GRK5)
Therapeutic Target Database, patented-recorded target

Gene: GRK5
Synonyms: GPRK5; G protein-coupled receptor kinase GRK5
EC number: EC 2.7.11.16
Function: Serine/threonine kinase that phosphorylates preferentially the activated forms of a variety of G-protein-coupled receptors (GPCRs). Such receptor phosphorylation initiates beta-arrestin-mediated receptor desensitization, internalization, and signaling events leading to their down-regulation. Phosphorylates a variety of GPCRs, including adrenergic receptors, muscarinic acetylcholine receptors (more specifically Gi-coupled M2/M4 subtypes), dopamine receptors and opioid receptors. In addition to GPCRs, also phosphorylates various substrates: Hsc70-interacting protein/ST13, TP53/p53, HDAC5, and arrestin-1/ARRB1. Phosphorylation of ARRB1 by GRK5 inhibits G-protein independent MAPK1/MAPK3 signaling downstream of 5HT4-receptors. Phosphorylation of HDAC5, a repressor of myocyte enhancer factor 2 (MEF2) leading to nuclear export of HDAC5 and allowing MEF2-mediated transcription. Phosphorylation of TP53/p53, a crucial tumor suppressor, inhibits TP53/p53-mediated apoptosis. Phosphorylation of ST13 regulates internalization of the chemokine receptor. Phosphorylates rhodopsin (RHO) (in vitro) and a non G-protein-coupled receptor, LRP6 during Wnt signaling (in vitro).

Drugs by highest clinical status
Patented: BDBM50173323 (inhibitor); BDBM50173330 (inhibitor); BDBM50173327 (inhibitor)
Investigative: PMID24210504C1o (inhibitor)
